# vestibulocochlear nerve structural organization

Organism: Bos taurus
Source: Gene Ontology annotations
Aspect: biological process
Evidence codes: IEA electronic annotation

The process that contributes to the act of creating the structural organization of the vestibulocochlear nerve. This process pertains to the physical shaping of a rudimentary structure. This sensory nerve innervates the membranous labyrinth of the inner ear. The vestibular branch innervates the vestibular apparatus that senses head position changes relative to gravity. The auditory branch innervates the cochlear duct, which is connected to the three bony ossicles which transduce sound waves into fluid movement in the cochlea.

Genes annotated directly (1):
- NRP2 (neuropilin 2): involved in, IEA

Identifier: GO:0021649
Synonyms: vestibulocochlear nerve structural organisation
Parent terms: is a cranial nerve structural organization; part of vestibulocochlear nerve morphogenesis
